GO term: regulation of hippocampal neuron apoptotic process
Species: Mus musculus
Database: Gene Ontology annotations
Description: Any process that modulates the occurrence or rate of cell death by apoptotic process in hippocampal neurons.
Identifier: GO:0110089
Parent terms: is a regulation of neuron apoptotic process
Regulates: regulates hippocampal neuron apoptotic process
Child terms with annotated genes: positive regulation of hippocampal neuron apoptotic process (5); negative regulation of hippocampal neuron apoptotic process (4)
Aspect: biological process
Evidence codes: IMP mutant phenotype

Genes annotated directly (1):
- Trem2 (triggering receptor expressed on myeloid cells 2): involved in, IMP (happens during neuroinflammatory response; happens during cellular response to magnesium starvation) PMID:30684126

Further genes annotated to more specific terms (7):
Ptgs2, Cx3cl1, Ptger2, Lcn2, Ptger4, Ar, Cx3cr1
